Organism: Homo sapiens
Source: Harmonizome dataset GO Biological Process Annotations 2015
Set type: biological process

Genes (24):
CAV3, FLT3LG, CXCL9, MYOD1, CD53, MYOG, MYF6, THRA, MAPK14, TNFSF14, SCGB3A1, MAML1, MAMSTR, TBX1, MYF5, SMYD1, MTOR, EHD1, CXCL12, CYP26B1, EHD2, SHOX2, GDF15, BCL2

Gene list: positive regulation of myotube differentiation
Any process that increases the frequency, rate or extent of myotube differentiation. Myotube differentiation is the process in which a relatively unspecialized cell acquires specialized features of a myotube cell. Myotubes are multinucleated cells that are formed when proliferating myoblasts exit the cell cycle, differentiate and fuse. (Gene Ontology, GO_0010831)
Link: http://amigo.geneontology.org/amigo/term/GO:0010831
